Organism: Homo sapiens
Source: Harmonizome dataset GO Biological Process Annotations
Set type: biological process
Association: gene-biological process associations from curated gene annotations
Measurement: association by literature curation

Genes (22):
ABL1 BCL2L12 BCL6 BMAL1 BMPR1A CDK6 CDKN2A HMGA1 HMGA2 ING2 NEK4 NEK6 NUAK1 PNPT1 RSL1D1 SIRT1 TERF2 TERT TWIST1 VASH1 ZKSCAN3 ZNF277

Gene list: regulation of cellular senescence
Any process that modulates the frequency, rate or extent of cellular senescence. (Gene Ontology, GO_2000772)
Link: http://amigo.geneontology.org/amigo/term/GO:2000772
